GO term: mitotic spindle astral microtubule
Species: Rattus norvegicus
Database: Gene Ontology annotations
Description: Any of the mitotic spindle microtubules that radiate in all directions from the spindle poles and are thought to contribute to the forces that separate the poles and position them in relation to the rest of the cell.
Identifier: GO:0061673
Parent terms: is a astral microtubule; part of mitotic spindle
Child terms with annotated genes: mitotic spindle astral microtubule end (3)
Aspect: cellular component
Evidence codes: IBA biological aspect of ancestor; IDA direct assay; IEA electronic annotation; ISO sequence orthology

Genes annotated directly (5):
- Dynlt3 (dynein light chain Tctex-type 3): located in, IDA PMID:17289665
- Ccsap (centriole, cilia and spindle-associated protein): located in, ISO
- Kif18a (kinesin family member 18A): is active in, IBA
- Numa1 (nuclear mitotic apparatus protein 1): located in, IEA; ISO
- Kif18b (kinesin family member 18B): is active in, IBA

Further genes annotated to more specific terms (3):
Mapre1 Mapre3 Misp
